regulation of ATP biosynthetic process
Xenopus tropicalis, Gene Ontology annotations

Any process that modulates the frequency, rate or extent of ATP biosynthetic process.

Identifier: GO:2001169
Synonyms: regulation of ATP anabolism; regulation of ATP biosynthesis; regulation of ATP formation; regulation of ATP synthesis
Parent terms: is a regulation of purine nucleotide biosynthetic process; is a regulation of ATP metabolic process
Regulates: regulates ATP biosynthetic process
Child terms with annotated genes: regulation of mitochondrial ATP synthesis coupled proton transport (4); negative regulation of ATP biosynthetic process (1)
Aspect: biological process
Evidence codes: IEA electronic annotation

Genes annotated directly (1):
- pid1 (phosphotyrosine interaction domain containing 1): acts upstream of or within, IEA

Further genes annotated to more specific terms (4):
- LOC100496633
- atp5if1 (ATP synthase inhibitory factor subunit 1)
- antkmt (adenine nucleotide translocase lysine methyltransferase)
- atpsckmt (ATP synthase c subunit lysine N-methyltransferase)
